# UGUAGGG

Organism: Gallus gallus
Source: miEAA, miRBase Seed family mature

microRNAs (2):
gga-miR-135a-2-3p, gga-miR-135a-3-3p
